GO term: ESCRT I complex
Species: Rattus norvegicus
Database: Gene Ontology annotations
Description: An endosomal sorting complex required for transport. It consists of the class E vacuolar protein sorting (Vps) proteins and interacts with ubiquitinated cargoes.
Identifier: GO:0000813
Parent terms: is a ESCRT complex; is a membrane protein complex; part of endosome membrane
Aspect: cellular component
Evidence codes: IBA biological aspect of ancestor; IEA electronic annotation; ISO sequence orthology; ISS sequence or structural similarity

Genes annotated directly (12):
- Diaph3 (diaphanous-related formin 3): part of, ISO
- Mvb12a (multivesicular body subunit 12A): part of, IEA; IBA; ISO
- Mvb12b (multivesicular body subunit 12B): part of, ISO
- Tsg101 (tumor susceptibility 101): part of, ISS; IBA; ISO
- Ubap1 (ubiquitin-associated protein 1): part of, IEA; ISS; IBA; ISO
- Ubap1l (ubiquitin associated protein 1-like): part of, IEA; IBA
- Uevld (UEV and lactate/malate dehydrogenase domains): part of, IBA
- Vps28 (VPS28 subunit of ESCRT-I): part of, IEA; ISS; IBA; ISO
- Vps37a (VPS37A subunit of ESCRT-I): part of, IEA; ISO
- Vps37b (VPS37B subunit of ESCRT-I): part of, IBA; IEA; ISO
- Vps37c (VPS37C subunit of ESCRT-I): part of, IBA; IEA; ISO
- Vps37d (VPS37D subunit of ESCRT-I): part of, IBA; IEA; ISO
